Disease: dilated cardiomyopathy 1LL
Species: Homo sapiens
Database: Alliance of Genome Resources disease annotations
Description: A dilated cardiomyopathy that has material basis in heterozygous mutation in the PRDM16 gene on chromosome 1p36.
Identifier: DOID:0081157
Synonyms: CMD1LL; PRDM16-RELATED CONDITION; PRDM16-RELATED CONGENITAL HEART DISEASE
Parent terms: is a autosomal dominant disease; is a Dilated Cardiomyopathy with Left Ventricular Noncompaction
Evidence codes: IAGP association of genotype and phenotype

Associated genes (1):
- PRDM16 (PR/SET domain 16): implicated, IAGP
